GOBP_POSITIVE_REGULATION_OF_MAST_CELL_DEGRANULATION
Mus musculus, MSigDB 2026.2.Mm, GO biological process

positive regulation of mast cell degranulation

Exact source: GO:0043306

Members (24):
- Adora2b (adenosine A2b receptor)
- Adora3 (adenosine A3 receptor)
- Crhr1 (corticotropin releasing hormone receptor 1)
- Fcer1a (Fc receptor, IgE, high affinity I, alpha polypeptide)
- Fcer1g (Fc receptor, IgE, high affinity I, gamma polypeptide)
- Fgr (FGR proto-oncogene, Src family tyrosine kinase)
- Gab2 (growth factor receptor bound protein 2-associated protein 2)
- Gata1 (GATA binding protein 1)
- Gata2 (GATA binding protein 2)
- Ighe (Immunoglobulin heavy constant epsilon)
- Ighm (immunoglobulin heavy constant mu)
- Il13 (interleukin 13)
- Il4 (interleukin 4)
- Il4ra (interleukin 4 receptor, alpha)
- Ms4a2 (membrane-spanning 4-domains, subfamily A, member 2)
- Pla2g3 (phospholipase A2, group III)
- Pld2 (phospholipase D2)
- Snx4 (sorting nexin 4)
- Sphk2 (sphingosine kinase 2)
- Stxbp1 (syntaxin binding protein 1)
- Stxbp2 (syntaxin binding protein 2)
- Syk (spleen tyrosine kinase)
- Tac1 (tachykinin 1)
- Vamp8 (vesicle-associated membrane protein 8)
